PMC10243915-uxad037 Suppl Supplementary Table S1B-Table s3b.pdf-147-PIK3CA PIK3CA
Homo sapiens, Enrichr library Rummagene kinases

Study: PMC10243915
Set type: gene sets mined from supplementary tables of open-access papers
Resource: https://rummagene.com/

Genes (34):
- IRX3 (iroquois homeobox 3)
- MAPRE3 (microtubule associated protein RP/EB family member 3)
- NEK3 (NIMA related kinase 3)
- RAD23A (RAD23 nucleotide excision repair protein A)
- TMCC1 (transmembrane and coiled-coil domain family 1)
- HRH2 (histamine receptor H2)
- MRPL16 (mitochondrial ribosomal protein L16)
- TSPYL5 (TSPY like 5)
- ARF5 (ARF GTPase 5)
- SYCE1 (synaptonemal complex central element protein 1)
- UQCC5 (ubiquinol-cytochrome c reductase complex assembly factor 5)
- SYNDIG1 (synapse differentiation inducing 1)
- SH2B2 (SH2B adaptor protein 2)
- RAPGEF3 (Rap guanine nucleotide exchange factor 3)
- RFFL (ring finger and FYVE like domain containing E3 ubiquitin protein ligase)
- HILPDA (hypoxia inducible lipid droplet associated)
- EYA1 (EYA transcriptional coactivator and phosphatase 1)
- SACK1A (scaffolding CK1 anchoring protein A)
- KRTAP4-11 (keratin associated protein 4-11)
- POLD1 (DNA polymerase delta 1, catalytic subunit)
- RPP25L (ribonuclease P/MRP subunit p25 like)
- GBE1 (1,4-alpha-glucan branching enzyme 1)
- SMIM14 (small integral membrane protein 14)
- KRTAP4-7 (keratin associated protein 4-7)
- KRTAP4-12 (keratin associated protein 4-12)
- TSPAN5 (tetraspanin 5)
- CALHM4 (calcium homeostasis modulator family member 4)
- YARS1 (tyrosyl-tRNA synthetase 1)
- KRTAP4-6 (keratin associated protein 4-6)
- TRIM67 (tripartite motif containing 67)
- SFXN1 (sideroflexin 1)
- MERTK (MER proto-oncogene, tyrosine kinase)
- THY1 (Thy-1 cell surface antigen)
- NDFIP2 (Nedd4 family interacting protein 2)
